Organism: Homo sapiens
Source: Harmonizome dataset GeneRIF Biological Term Annotations
Set type: biological term
Association: gene-biological term associations from literature-supported statements describing functions of genes
Measurement: association by literature curation

Genes (8):
XBP1, CDK9, ELL, SP3, KMT2A, POLR2A, BAALC, NSMF

Gene list: paused
